Pathway: molybdenum cofactor biosynthetic pathway
Species: Rattus norvegicus
Database: Rat Genome Database Pathway Ontology annotations
Description: Molybdenum cofactor is a complex between molybdopterin and an oxide of molybdenum and is required for the activity of several enzymes.
Identifier: PW:0000427
Parent terms: is a metabolic pathway of cofactors, vitamins, nutrients
Evidence codes: ISO sequence orthology

Genes annotated directly (4):
- Gphn (gephyrin): ISO PMID:16784786
- Mocs1 (molybdenum cofactor synthesis 1): ISO PMID:16784786
- Mocs2 (molybdenum cofactor synthesis 2): ISO PMID:16784786
- Mocs3 (molybdenum cofactor synthesis 3): ISO PMID:16784786
